NDUFV2 (Homo sapiens): relations recorded in curated interaction databases

NDUFV2 interacts with AARS2 (BioGRID) [PMID 34079125]; ACAD9 (BioGRID) [PMID 32877691]; AIFM1 (IntAct/BioGRID) [PMID 29568061]; AP2B1 (IntAct) [PMID 32814053]; API5 (IntAct) [PMID 32814053]; APP (IntAct) [PMID 32814053]; ARMCX3 (BioGRID) [PMID 31536960]; ASB3 (IntAct) [PMID 32814053]; ASIC4 (IntAct) [PMID 32814053]; ASPH (BioGRID) [PMID 31536960]; ATL1 (IntAct) [PMID 32814053]; ATP6V1B2 (BioGRID) [PMID 31536960]; AUH (BioGRID) [PMID 32877691]; AURKAIP1 (IntAct/BioGRID) [PMID 29568061]; BCKDHA (BioGRID) [PMID 31536960]; BRK1 (IntAct) [PMID 32814053]; C15orf48 (BioGRID) [PMID 27499296]; C1QBP (BioGRID) [PMID 32877691]; C8orf82 (BioGRID) [PMID 32877691]; CALM2 (IntAct) [PMID 32814053]; CANX (BioGRID) [PMID 31536960]; CBX1 (BioGRID) [PMID 35271311]; CCDC90B (BioGRID) [PMID 32877691]; CCNC (IntAct/BioGRID) [PMID 32296183, 32814053, 33961781]; CHCHD1 (BioGRID) [PMID 32877691].
NDUFV2 interacts with CLPP (BioGRID) [PMID 31056398, 32628020]; COPS3 (IntAct) [PMID 32814053]; CORO1C (BioGRID) [PMID 31536960]; COX15 (BioGRID) [PMID 32877691]; COX4I1 (BioGRID) [PMID 34079125]; COX6A1 (BioGRID) [PMID 31536960]; CRELD1 (IntAct) [PMID 32814053]; CRLF3 (IntAct) [PMID 32814053]; CRMP1 (IntAct/BioGRID/HPRD) [PMID 16169070]; CRYZ (BioGRID) [PMID 32877691]; CS (BioGRID) [PMID 32877691, 34079125]; CTNNB1 (IntAct) [PMID 32814053]; CYC1 (BioGRID) [PMID 31536960]; DDX28 (BioGRID) [PMID 32877691]; DHX30 (BioGRID) [PMID 32877691]; DNAJA3 (IntAct/BioGRID) [PMID 32814053, 33957083]; DNAJC15 (BioGRID) [PMID 33957083]; DNAJC19 (BioGRID) [PMID 33957083]; DNAJC28 (BioGRID) [PMID 33957083]; DNAJC30 (BioGRID) [PMID 33961781]; EIF2S2 (IntAct) [PMID 32814053]; EMC2 (BioGRID) [PMID 31536960]; ENG (IntAct/BioGRID) [PMID 31540324]; ESR1 (IntAct/BioGRID) [PMID 31527615]; EXD2 (BioGRID) [PMID 32877691].
NDUFV2 interacts with FAM114A2 (IntAct/BioGRID) [PMID 32296183]; FAM185A (BioGRID) [PMID 33961781]; FANCG (IntAct) [PMID 32814053]; FASTKD2 (BioGRID) [PMID 32877691]; FASTKD3 (BioGRID) [PMID 32877691]; FASTKD5 (BioGRID) [PMID 32877691]; FHIP2B (IntAct) [PMID 34882091]; FN1 (IntAct/BioGRID) [PMID 19738201]; FOXA2 (IntAct) [PMID 32814053]; FOXB1 (IntAct/BioGRID) [PMID 25609649]; FOXG1 (IntAct/BioGRID) [PMID 25609649]; FYN (IntAct) [PMID 32814053]; GATD3 (BioGRID) [PMID 32877691]; GFM1 (BioGRID) [PMID 32877691]; GFM2 (BioGRID) [PMID 32877691]; GOLM1 (IntAct/BioGRID) [PMID 32296183]; GOLT1B (IntAct/BioGRID) [PMID 26496610]; GRSF1 (BioGRID) [PMID 29395067, 32877691]; H2AC25 (IntAct) [PMID 32814053]; H3C13 (IntAct) [PMID 32814053]; H3C14 (IntAct) [PMID 32814053]; H3C15 (IntAct) [PMID 32814053]; HINT2 (BioGRID) [PMID 32877691]; HMOX2 (BioGRID) [PMID 31536960]; HNRNPK (IntAct) [PMID 32814053].
NDUFV2 interacts with HSCB (IntAct/BioGRID) [PMID 28380382, 33957083]; HSPA9 (BioGRID) [PMID 33957083]; HSPD1 (IntAct/BioGRID) [PMID 29568061]; HTRA2 (IntAct/BioGRID) [PMID 31617661]; IMMP1L (IntAct/BioGRID) [PMID 31617661]; IMMP2L (IntAct/BioGRID) [PMID 31617661]; INS (BioGRID) [PMID 32457219]; ITFG1 (BioGRID) [PMID 25437307]; JADE3 (IntAct) [PMID 32814053]; JUN (IntAct) [PMID 25609649]; KAT5 (IntAct/BioGRID/HPRD) [PMID 16169070]; KIF14 (BioGRID) [PMID 31586073]; KLHL20 (IntAct) [PMID 32814053]; KRT33B (IntAct) [PMID 32814053]; LACTB (BioGRID) [PMID 31536960]; LENG8 (IntAct) [PMID 32814053]; LGALS9C (IntAct) [PMID 32814053]; LMBR1L (BioGRID) [PMID 31073040]; LNX1 (IntAct) [PMID 32814053]; LONP1 (BioGRID) [PMID 31536960, 32877691]; LRPPRC (BioGRID) [PMID 31536960, 32877691]; LRRC59 (BioGRID) [PMID 31536960]; MAGEA2 (IntAct) [PMID 32814053]; MAGEA2B (IntAct) [PMID 32814053]; MCU (BioGRID) [PMID 32877691].
NDUFV2 interacts with MCUB (BioGRID) [PMID 32877691]; MCUR1 (BioGRID) [PMID 32877691]; MDH2 (BioGRID) [PMID 32877691]; METTL15 (BioGRID) [PMID 32877691]; METTL17 (BioGRID) [PMID 32877691]; METTL27 (IntAct) [PMID 32814053]; MGST3 (IntAct) [PMID 29568061]; MMGT1 (IntAct/BioGRID) [PMID 26496610]; MRM1 (BioGRID) [PMID 29568061]; MRPL11 (BioGRID) [PMID 32877691]; MRPL58 (BioGRID) [PMID 32877691]; MRPS12 (BioGRID) [PMID 32877691]; MRPS26 (BioGRID) [PMID 32877691]; MRRF (BioGRID) [PMID 32877691]; MSRB2 (IntAct) [PMID 32814053]; MT-CO2 (BioGRID) [PMID 26344197]; MT-ND1 (IntAct/BioGRID) [PMID 19688755, 26344197, 33961781]; MT-ND4 (IntAct/BioGRID) [PMID 19688755, 33961781]; MT-ND5 (IntAct/BioGRID) [PMID 24344204, 33961781]; MTERF3 (BioGRID) [PMID 32877691]; MTFMT (BioGRID) [PMID 32877691]; MTG2 (BioGRID) [PMID 32877691]; MTIF2 (BioGRID) [PMID 32877691]; MTIF3 (BioGRID) [PMID 32877691]; MTNAP1 (BioGRID) [PMID 32877691].
NDUFV2 interacts with MTRES1 (BioGRID) [PMID 32877691]; MTRF1 (BioGRID) [PMID 32877691]; MTRF1L (BioGRID) [PMID 32877691]; MTRFR (BioGRID) [PMID 32877691]; NAP1L3 (IntAct) [PMID 32814053]; NDUFA1 (BioGRID) [PMID 33961781]; NDUFA10 (IntAct/BioGRID) [PMID 19688755, 22939629, 33961781]; NDUFA11 (IntAct/BioGRID) [PMID 19688755, 24344204]; NDUFA12 (IntAct/BioGRID) [PMID 19688755, 24344204, 33961781]; NDUFA13 (IntAct/BioGRID) [PMID 19688755, 24344204]; NDUFA2 (IntAct/BioGRID) [PMID 19688755, 26344197, 31536960, 33961781]; NDUFA3 (BioGRID) [PMID 33961781]; NDUFA4 (IntAct/BioGRID) [PMID 19688755, 27499296]; NDUFA5 (IntAct) [PMID 19688755]; NDUFA6 (IntAct/BioGRID) [PMID 12611891, 19688755, 26344197, 33961781]; NDUFA7 (IntAct/BioGRID) [PMID 19688755, 33961781]; NDUFA8 (IntAct/BioGRID) [PMID 19688755, 26186194, 28514442, 33961781]; NDUFA9 (IntAct/BioGRID/HPRD) [PMID 15250827, 19688755, 24344204, 33961781]; NDUFAF2 (BioGRID) [PMID 33961781]; NDUFB1 (BioGRID) [PMID 33961781]; NDUFB10 (IntAct/BioGRID) [PMID 19688755, 26344197, 33961781]; NDUFB11 (IntAct/BioGRID) [PMID 19688755, 28514442, 33961781]; NDUFB3 (IntAct/BioGRID) [PMID 19688755, 33961781]; NDUFB4 (BioGRID) [PMID 22939629, 33961781]; NDUFB5 (IntAct/BioGRID) [PMID 19688755, 33961781].
NDUFV2 interacts with NDUFB6 (BioGRID) [PMID 33961781]; NDUFB7 (IntAct/BioGRID) [PMID 19688755, 33961781]; NDUFB8 (IntAct/BioGRID) [PMID 19688755, 33961781]; NDUFB9 (IntAct/BioGRID) [PMID 19688755, 33961781]; NDUFC2 (IntAct/BioGRID) [PMID 19688755, 33961781]; NDUFS1 (IntAct/BioGRID) [PMID 19688755, 22939629, 24344204, 26344197, 31536960, 33961781]; NDUFS2 (IntAct/BioGRID/HPRD) [PMID 15250827, 19688755, 22939629, 24344204, 26344197, 33961781]; NDUFS3 (IntAct/BioGRID) [PMID 15250827, 19688755, 22939629, 24344204, 26186194, 27499296 and 3 more]; NDUFS4 (IntAct/BioGRID) [PMID 19688755, 24344204, 33961781]; NDUFS5 (IntAct/BioGRID) [PMID 19688755, 24344204, 33961781]; NDUFS6 (IntAct/BioGRID) [PMID 19688755, 24344204, 28514442, 33961781]; NDUFS7 (IntAct/BioGRID) [PMID 19688755, 22939629, 31536960, 33961781]; NDUFS8 (IntAct/BioGRID) [PMID 19688755, 22939629, 33961781]; NDUFV1 (IntAct/BioGRID) [PMID 19688755, 22939629, 24344204, 26344197, 33961781, 35831314]; NDUFV3 (IntAct/BioGRID) [PMID 19688755, 22939629, 24344204, 33961781]; NGRN (BioGRID) [PMID 32877691]; NNT (BioGRID) [PMID 31536960]; NOTCH2 (BioGRID) [PMID 22939629]; NPC2 (BioGRID) [PMID 22939629]; NPTN (BioGRID) [PMID 22939629]; NR3C1 (BioGRID) [PMID 31182584]; NSMF (IntAct) [PMID 32814053]; NVL (IntAct/BioGRID) [PMID 32814053, 35271311]; OCLN (IntAct) [PMID 32814053]; OMA1 (IntAct/BioGRID) [PMID 31617661].
NDUFV2 interacts with OTC (BioGRID) [PMID 32877691]; OTUB1 (IntAct) [PMID 32814053]; OTUD7B (IntAct) [PMID 32814053]; OTX1 (IntAct) [PMID 32814053]; P4HA1 (BioGRID) [PMID 31536960]; PACRGL (IntAct) [PMID 32814053]; PARL (IntAct/BioGRID) [PMID 31617661]; PCSK7 (IntAct) [PMID 32814053]; PCYOX1 (BioGRID) [PMID 22939629]; PDHB (BioGRID) [PMID 31536960]; PDK1 (IntAct/BioGRID) [PMID 29568061]; PDZK1 (IntAct) [PMID 32814053]; PHF19 (IntAct) [PMID 32814053]; PIAS1 (IntAct) [PMID 32814053]; PITRM1 (BioGRID) [PMID 22939629]; PLB1 (IntAct) [PMID 32814053]; PLEKHA4 (BioGRID) [PMID 31091453]; PMPCA (BioGRID) [PMID 32877691]; PMPCB (BioGRID) [PMID 32877691]; POR (BioGRID) [PMID 31536960]; PPP1R16A (IntAct) [PMID 32814053]; PPP1R21 (IntAct) [PMID 32814053]; PUS1 (BioGRID) [PMID 33961781]; RAB38 (IntAct) [PMID 32814053]; RAB3IP (IntAct) [PMID 32814053].
NDUFV2 interacts with RAB7A (IntAct/BioGRID) [PMID 26496610]; RASSF1 (IntAct/BioGRID) [PMID 26186194, 28514442, 32814053, 33961781]; RASSF5 (IntAct) [PMID 32814053]; RBM11 (IntAct) [PMID 32814053]; RHOG (BioGRID) [PMID 31871319]; RNF112 (IntAct) [PMID 32814053]; RNF183 (IntAct) [PMID 32814053]; RPUSD3 (BioGRID) [PMID 32877691]; RPUSD4 (BioGRID) [PMID 32877691]; SAMD3 (IntAct) [PMID 32814053]; SCARA3 (IntAct) [PMID 32814053]; SDHA (BioGRID) [PMID 22939629]; SDHB (BioGRID) [PMID 22939629, 26344197]; SEPTIN9 (BioGRID) [PMID 22939629]; SFXN1 (IntAct/BioGRID) [PMID 29568061]; SKIC8 (IntAct) [PMID 32814053]; SLC25A3 (BioGRID) [PMID 22939629]; SLIRP (BioGRID) [PMID 32877691]; SLU7 (IntAct) [PMID 32814053]; SMARCB1 (IntAct) [PMID 32814053]; SMARCD1 (IntAct) [PMID 32814053]; SORL1 (IntAct) [PMID 32814053]; SP110 (IntAct/BioGRID/HPRD) [PMID 16169070]; SPATA22 (IntAct) [PMID 32814053]; SPATA2L (IntAct) [PMID 32814053].
NDUFV2 interacts with SPRED1 (IntAct) [PMID 32814053]; SPRED2 (IntAct) [PMID 32814053]; SSBP1 (BioGRID) [PMID 32877691]; STK3 (BioGRID) [PMID 33961781]; STK4 (BioGRID) [PMID 33961781]; SUCLG2 (BioGRID) [PMID 22939629]; SULT4A1 (IntAct) [PMID 32814053]; SURF1 (BioGRID) [PMID 22939629, 32877691]; SVIL (BioGRID) [PMID 22939629]; SYNCRIP (BioGRID) [PMID 22939629]; TACO1 (BioGRID) [PMID 32877691]; TAF1 (BIND) [PMID 12808131]; TBRG4 (BioGRID) [PMID 32877691]; TCTN3 (IntAct/BioGRID) [PMID 26638075]; TEFM (BioGRID) [PMID 32877691]; TFAM (BioGRID) [PMID 32877691]; THAP1 (IntAct) [PMID 32814053]; TJP1 (BioGRID) [PMID 22939629]; TMED9 (BioGRID) [PMID 22939629]; TMEM70 (BioGRID) [PMID 32877691]; TPI1 (BioGRID) [PMID 26344197]; TRAP1 (BioGRID) [PMID 34079125]; TRIM67 (BioGRID) [PMID 36215168]; TRIM69 (IntAct) [PMID 32814053]; TRIM74 (IntAct) [PMID 32814053].
NDUFV2 interacts with TRMT61B (IntAct/BioGRID) [PMID 29568061]; TRUB2 (BioGRID) [PMID 32877691]; TSFM (BioGRID) [PMID 32877691]; TUBB (IntAct) [PMID 32814053]; TUFM (BioGRID) [PMID 32877691]; TUT7 (IntAct) [PMID 32814053]; TXN (IntAct) [PMID 32814053]; UQCRC1 (BioGRID) [PMID 22939629, 31536960]; UQCRH (BioGRID) [PMID 31536960]; USP11 (BioGRID) [PMID 36490346]; VAPA (IntAct/BioGRID) [PMID 26496610]; VCP (BioGRID) [PMID 31536960]; VDAC1 (IntAct/BioGRID) [PMID 29128334]; VPS26A (IntAct) [PMID 32814053]; VSX2 (IntAct) [PMID 32814053]; VWA8 (BioGRID) [PMID 32877691]; WDR83 (IntAct) [PMID 32814053]; WWOX (IntAct) [PMID 32814053]; ZNF19 (IntAct) [PMID 32814053]; ZNF232 (IntAct) [PMID 32814053]; ZNF410 (IntAct) [PMID 32814053]; ZNF444 (IntAct) [PMID 32814053]; ZRANB1 (BioGRID) [PMID 35944360]; ZSCAN22 (IntAct) [PMID 32814053].
NDUFV2 is affected by FAD (IntAct) [PMID 14681455, 16756485, 16828051, 24344204, 30030361]; FMN(3-) (IntAct) [PMID 14681455, 16756485, 16828051, 24344204, 30030361]; Fe2S2 iron-sulfur cluster (IntAct) [PMID 14681455, 16756485, 16828051, 24344204, 30030361]; Fe4S4 iron-sulfur cluster (IntAct) [PMID 14681455, 16756485, 16828051, 24344204, 30030361]; iron-sulfur cluster (IntAct) [PMID 14681455, 16756485, 16828051, 24344204, 30030361].
NDUFV2 is in a complex with MT-ND1 (IntAct/CORUM) [PMID 12611891, 12941961, 14681455, 16756485, 16828051, 24344204 and 1 more]; MT-ND2 (IntAct/CORUM) [PMID 12611891, 14681455, 16756485, 16828051, 24344204, 30030361]; MT-ND3 (IntAct/CORUM) [PMID 12611891, 14681455, 16756485, 16828051, 24344204, 30030361]; MT-ND4 (IntAct) [PMID 14681455, 16756485, 16828051, 24344204, 30030361]; MT-ND4L (IntAct/CORUM) [PMID 12611891, 14681455, 16756485, 16828051, 24344204, 30030361]; MT-ND5 (IntAct/CORUM) [PMID 12611891, 14681455, 16756485, 16828051, 24344204, 30030361]; MT-ND6 (IntAct/CORUM) [PMID 12611891, 14681455, 16756485, 16828051, 24344204, 30030361]; NDUFA1 (IntAct/CORUM) [PMID 12611891, 14681455, 16756485, 16828051, 24344204, 30030361]; NDUFA10 (IntAct/CORUM) [PMID 12611891, 14681455, 16756485, 16828051, 17438127, 24344204 and 1 more]; NDUFA11 (IntAct/CORUM) [PMID 12611891, 14681455, 15317750, 16756485, 16828051, 24344204 and 1 more]; NDUFA12 (IntAct/CORUM) [PMID 12611891, 14681455, 15317750, 16756485, 16828051, 24344204 and 1 more]; NDUFA13 (IntAct/CORUM) [PMID 12611891, 14681455, 15317750, 16756485, 16828051, 24344204 and 1 more]; NDUFA2 (IntAct/CORUM) [PMID 12611891, 12941961, 14681455, 15317750, 16756485, 16828051 and 2 more]; NDUFA3 (IntAct/CORUM) [PMID 12611891, 14681455, 16756485, 16828051, 24344204, 30030361]; NDUFA4 (CORUM) [PMID 12611891]; NDUFA5 (IntAct/CORUM) [PMID 12611891, 14681455, 15317750, 16756485, 16828051, 24344204 and 1 more]; NDUFA6 (IntAct/CORUM) [PMID 12611891, 12941961, 14681455, 16756485, 16828051, 24344204 and 1 more]; NDUFA7 (IntAct/CORUM) [PMID 12611891, 14681455, 15317750, 16756485, 16828051, 24344204 and 1 more]; NDUFA8 (IntAct/CORUM) [PMID 12611891, 14681455, 16756485, 16828051, 24344204, 30030361]; NDUFA9 (IntAct/CORUM) [PMID 12611891, 12941961, 14681455, 16756485, 16828051, 17438127 and 2 more]; NDUFAB1 (IntAct/CORUM) [PMID 12611891, 14681455, 16756485, 16828051, 24344204, 30030361]; NDUFB1 (IntAct/CORUM) [PMID 12611891, 14681455, 16756485, 16828051, 24344204, 30030361]; NDUFB10 (IntAct/CORUM) [PMID 12611891, 14681455, 16756485, 16828051, 24344204, 30030361]; NDUFB11 (IntAct/CORUM) [PMID 12611891, 14681455, 16756485, 16828051, 24344204, 30030361]; NDUFB2 (IntAct/CORUM) [PMID 12611891, 14681455, 16756485, 16828051, 24344204, 30030361].
NDUFV2 is in a complex with NDUFB3 (IntAct/CORUM) [PMID 12611891, 14681455, 16756485, 16828051, 24344204, 30030361]; NDUFB4 (IntAct/CORUM) [PMID 12611891, 14681455, 16756485, 16828051, 24344204, 30030361]; NDUFB5 (IntAct/CORUM) [PMID 12611891, 14681455, 16756485, 16828051, 24344204, 30030361]; NDUFB6 (IntAct/CORUM) [PMID 12611891, 12941961, 14681455, 16756485, 16828051, 24344204 and 1 more]; NDUFB7 (IntAct/CORUM) [PMID 12611891, 14681455, 16756485, 16828051, 24344204, 30030361]; NDUFB8 (IntAct/CORUM) [PMID 12611891, 14681455, 16756485, 16828051, 17438127, 24344204 and 1 more]; NDUFB9 (IntAct/CORUM) [PMID 12611891, 14681455, 16756485, 16828051, 24344204, 30030361]; NDUFC1 (IntAct/CORUM) [PMID 12611891, 14681455, 16756485, 16828051, 24344204, 30030361]; NDUFC2 (IntAct/CORUM) [PMID 12611891, 14681455, 16756485, 16828051, 24344204, 30030361]; NDUFS1 (IntAct/CORUM) [PMID 12611891, 14681455, 15317750, 16756485, 16828051, 17438127 and 2 more]; NDUFS2 (IntAct/CORUM) [PMID 12611891, 12941961, 14681455, 15317750, 16756485, 16828051 and 3 more]; NDUFS3 (IntAct/CORUM) [PMID 12611891, 12941961, 14681455, 15317750, 16756485, 16828051 and 2 more]; NDUFS4 (IntAct/CORUM) [PMID 12611891, 12941961, 14681455, 15317750, 16756485, 16828051 and 3 more]; NDUFS5 (IntAct/CORUM) [PMID 12611891, 12941961, 14681455, 16756485, 16828051, 24344204 and 1 more]; NDUFS6 (IntAct/CORUM) [PMID 12611891, 14681455, 15317750, 16756485, 16828051, 17438127 and 2 more]; NDUFS7 (IntAct/CORUM) [PMID 12611891, 12941961, 14681455, 15317750, 16756485, 16828051 and 3 more]; NDUFS8 (IntAct/CORUM) [PMID 12611891, 14681455, 15317750, 16756485, 16828051, 24344204 and 1 more]; NDUFV1 (IntAct/CORUM) [PMID 12611891, 14681455, 15317750, 16756485, 16828051, 17438127 and 2 more]; NDUFV3 (IntAct/CORUM) [PMID 12611891, 14681455, 15317750, 16756485, 16828051, 17438127 and 2 more].